# deoxyribonucleoside monophosphate catabolic process

Organism: Mus musculus
Source: Gene Ontology annotations
Aspect: biological process
Evidence codes: IBA biological aspect of ancestor; IEA electronic annotation; ISO sequence orthology; ISS sequence or structural similarity

The chemical reactions and pathways resulting in the breakdown of a deoxyribonucleoside monophosphate, a compound consisting of a nucleobase linked to a deoxyribose sugar esterified with phosphate on the sugar.

Genes annotated directly (2):
- Dnph1 (2'-deoxynucleoside 5'-phosphate N-hydrolase 1): involved in, IEA; ISS; IBA; ISO
- Hddc2 (HD domain containing 2): involved in, IEA

Further genes annotated to more specific terms (19):
- Gda (guanine deaminase)
- Upp2 (uridine phosphorylase 2)
- Xdh (xanthine dehydrogenase)
- Upp1 (uridine phosphorylase 1)
- Tymp (thymidine phosphorylase)
- Nt5c2 (5'-nucleotidase, cytosolic II)
- Urah (urate (5-hydroxyiso-) hydrolase)
- Pnp (purine-nucleoside phosphorylase)
- Dpys (dihydropyrimidinase)
- Nt5c3 (5'-nucleotidase, cytosolic III)
- Uox (urate oxidase)
- Dpyd (dihydropyrimidine dehydrogenase)
- Upb1 (ureidopropionase, beta)
- Nt5c1a (5'-nucleotidase, cytosolic IA)
- Cda (cytidine deaminase)
- Nt5m (5',3'-nucleotidase, mitochondrial)
- Nt5c (5',3'-nucleotidase, cytosolic)
- Urad (ureidoimidazoline (2-oxo-4-hydroxy-4-carboxy-5) decarboxylase)
- Ada (adenosine deaminase)

Identifier: GO:0009159
Synonyms: deoxyribonucleoside monophosphate breakdown; deoxyribonucleoside monophosphate catabolism; deoxyribonucleoside monophosphate degradation
Parent terms: is a nucleoside monophosphate catabolic process
Child terms with annotated genes: purine deoxyribonucleoside monophosphate catabolic process (12); pyrimidine deoxyribonucleoside monophosphate catabolic process (10)
